# histone H3Y41 kinase activity

Organism: Gallus gallus
Source: Gene Ontology annotations
Aspect: molecular function
Evidence codes: IEA electronic annotation; ISS sequence or structural similarity

Catalysis of the reaction: histone H3-tyrosine (position 41) + ATP = histone H3-phosphotyrosine (position 41) + ADP. This reaction is the addition of a phosphate group to the tyrosine residue at position 41 of histone H3.

Genes annotated directly (1):
- JAK2 (Janus kinase 2): enables, IEA; ISS

Identifier: GO:0035401
Synonyms: histone H3-Y41 kinase activity; histone kinase activity (H3-Y41 specific); histone tyrosine kinase activity (H3-Y41 specific); histone-tyrosine kinase activity (H3-Y41 specific)
Parent terms: is a protein tyrosine kinase activity; is a histone H3 kinase activity
